PMC8172581-42003 2021 2167 MOESM10 ESM.xlsx-upregulated Genes-1782 Genes Are Up-Regulated By IL7 Adjusted P-Value 0 05 log2FoldChange 1 And Normalized Number 5
Homo sapiens, Enrichr library Rummagene signatures

Study: PMC8172581
Set type: gene sets mined from supplementary tables of open-access papers
Resource: https://rummagene.com/

Labelled up (1577):
SLC22A17, APOBEC3H, CXCL6, CENPW, H2AC25, GUK1, ADGRF3, BRI3BP, FPGS, SGO1, AIFM3, POLR2I, FLOT2, KNL1, KIF21B, SNCG, RUVBL2, NECAB3, TRIM47, GPAT2, TK1, GDPGP1, KLHDC4, NCAPH2, SLC2A8,
HNF1A, SYNGAP1, ARL9, KCTD13, CAPN10, PYGM, TRMT2A, MED25, RHBDD3, GGTLC3, CHGA, ADGRB2, MIER2, SLFN13, FHL1, TMPRSS6, PIDD1, ARL2, SLC19A1, JAG2, KLF16, TAPBPL, SMIM10, CFAP157, MKI67,
MPG, SPPL2B, SLC25A19, NCOR2, SELENOO, D2HGDH, TWF2, SLC27A5, TBL3, BORCS8, DENND4B, DTX2, RGS16, PDXP, CCDC57, PTGES2, RHPN1, MPV17L2, ADGRF5, MAZ, CBLC, CDC20, RANBP1, ACBD4, RELT,
CUEDC2, CDC34, ASL, RUSF1, DXO, CDHR2, ZNF205, DENND2A, GNB2, ADD2, RAB1C, SULT1A1, HDAC10, FOXD2, PCLAF, PNPLA6, RPL28, ABHD8, GP6, IPO4, PCDH20, RUMY1, ATG4D, CYP26B1, SCAND1,
SUSD2, ESCO2, FASN, LSM4, MRPS12, THAP4, ANKRD34A, PADI3, PLIN4, CHERP, NYAP1, PYCR3, NAA38, WIZ, TCEA2, CXCL3, CRELD2, CENPF, CAPN15, DDX51, CGB3, GADD45GIP1, METRN, TP53I13, H2AC20,
NDUFA13, NAPRT, EDF1, LIMD2, THOP1, DOK7, AP1M1, H4C1, MICOS13, DMPK, DUSP9, CPSF1, RASSF4, CSK, DOC2A, DUSP2, DGKG, STC2, SMIM10L2B, DHFR, SLC7A5, CCBE1, MLST8, CCDC88B, H3C14,
CNIH3, TNS2, SPEG, DOK3, CDC42EP1, MBD6, SAC3D1, LIG1, EFEMP2, MZT2B, APOC1, TRABD, DDX39A, ISM1, NAGPA, DGCR6, TWIST2, ABHD16B, SLC33A2, CCDC136, NTHL1, THBS2, FADS3, LAGE3, RABEP2,
MICALL2, GPR137, ZNF771, ORAI1, WDR18, NEURL1, NEURL4, WFS1, SAP25, TCOF1, AMDHD2, H2BC18, GGTLC1, PIGQ, MAD1L1, RAVER1, ANKS3, ATG16L2, SCN2A, MAPK15, PTOV1, ENO3, NXPH4, SDF2L1, ACADS,
COMTD1, PEAR1, FRMPD2B, H2AC4, COQ4, HMMR, CCDC86, CEP170B, AGTRAP, SLC25A39, SPSB3, NUDT22, MND1, ATN1, SLC25A35, SRPK3, ZNF593, HAUS7, RPP25, ANGPTL8, GLB1L3, NDUFA3, TMEM86B, UBTD1, EMILIN2,
CRTC1, NUTM2G, CYP27B1, KIF20A, QSOX2, RILPL1, GPSM1, H2BC13, MVB12A, ABHD11, WDR97, JAK3, APOBEC4, RPS6KL1, H2AC12, WDR38, DHODH, CCDC61, FBXW5, CNTNAP1, CENPE, MPND, TVP23A, ZNF414, POLR2L,
COPE, TSPO, APBA3, ANLN, SPAG5, SHMT2, DEPDC1, KCNK5, MAPK12, F2, H2BC11, DMTN, CIC, PITPNM1, GAS6, KCNC1, AGRN, TCIRG1, TSSC4, CCNB1, TTLL12, KMT2B, HSPA12B, NHERF2, CTSW,
H4C3, MAD2L1, INPP5J, SPOUT1, CGB8, PLK1, CYGB, HMG20B, SLC49A3, MMP25, PEMT, HPDL, HOGA1, NDUFS7, MZT2A, CDC25B, RUMY4, FBXL14, SBNO2, TMSB10, KRT19, UBA7, H2BC26, DVL1, TFF3,
YDJC, DNPEP, LENG8, H1-2, CDC42EP5, MAPK8IP3, SLC52A2, NUTM1, SKA1, PBK, FBXO41, PSMB10, BOP1, NLE1, FLYWCH2, RAC3, PTRH1, GPRC5B, BRSK1, PCNX3, FDXR, ARMC5, SLC25A10, NUTM2E, HAS2,
QTGAL, B3GAT3, LNP1, DUS3L, PEX16, UGT1A5, DPM2, TNRC18, RGS14, SHKBP1, FUOM, BIN1, ANGPTL4, PLAT, SMIM29, CHCHD10, MUC6, ATP6V0E2, DOK1, CNRIP1, CFAP46, IFITM1, TSR3, MED16, STUB1,
GPX4, BCORL1, TMEM94, KLHL17, PTPN23, CHPF, RPH3AL, RAI1, LBHD1, NAALADL1, CKS1B, HIVEP3, DNALI1, NCKIPSD, SACK1D, RARA, ZGPAT, SH3BP1, LOXL2, ZNF358, CENPB, MCRIP2, ARHGEF16, RECQL4, CHPT1,
BICRA, FOXM1, RGS3, LRCH4, DLEC1, DCTPP1, CALHM1, BRF1, UBE2C, FER1L5, RHBDL1, PIMREG, KIFC1, CNKSR2, MFNG, NUTM2F, GPSM3, CCNA2, LGALS1, PGAP6, CXCL1, ZNF280B, ITGA2B, CCDC74B, POLD1,
ADGRE5, FXYD5, CDC25C, TLR4, TINAGL1, PRDX2, ERF, MUC4, MT2A, SLC47A1, POLR3K, CDT1, NR1H2, FKBP10, SLC52A1, DIPK1B, CYP2D6, CBS, NEK8, ADAMTSL1, SCARF2, TSSK1A, CCDC148, SF3A2, INKA1,
B3GNT7, MBD3, MAD2L2, KHK, TCEAL7, DPYSL4, RPS19BP1, COL7A1, TTYH1, FARSA, CARD9, SEMA3G, COL11A2, MAP3K14, ADCK5, WDR90, LZTS2, APOBEC3G, THAP7, SCARA3, PFKL, TCF7L1, ABCA2, PROB1, PDE4A,
CDCA3, GGTLC2, FSD1, SLC68A1, NUF2, TSPOAP1, CCDC152, TRPV2, NME8, GSTP1, SERHL2, CDCA2, GCHFR, AKT2, NUSAP1, NUDT14, EME2, FDX2, FZR1, GPBAR1, EEF1D, MYLK2, DLGAP5, TREH, GPR176,
STOML1, COQ8A, ITPK1, RELL2, MTLN, ZNF444, LY6E, IRAK1, ARHGEF25, DUS1L, SLC2A4, CLDN11, CCDC102A, KCND1, F12, RDM1, PKMYT1, CISD3, PKD1, PKP3, TXNDC5, ALKBH2, KRT15, PRR12, NOTCH4,
LIF, TEKTIP1, HAGHL, SLC11A1, H4C12, RNFT2, INTS11, B4GALT2, IGFBP4, DMRT2, KREMEN2, CDK2AP2, LRP5, ALDH16A1, ANPEP, TGM2, AKNA, KCTD17, FANCG, POLR2J2, SF3B5, MCRIP1, PAFAH1B3, APRT, CDC45,
TNK2, SPHK2, TEDC1, SIRT6, CLPP, ANAPC2, FAAP100, DEPDC1B, CAMK2N2, GIT1, RRP7BP, MVD, ISOC2, NUTM2D, RAD9A, JOSD2, MICA, ANTKMT, PIH1D1, AKT1, SDSL, BRAT1, TIMM13, TRAF7, DCXR,
PLCH1, MRPS34, WDR74, YIPF2, DNMT3B, RFXANK, MYH7B, LIPE, MMP9, MSRB1, FAM229B, KLC2, H4C16, CEP55, ABCD1, TPX2, COX8A, GRIN2C, H4C4, SLC4A3, SIRPB1, IL15RA, LONP1, NAGS, AP5Z1,
DTYMK, FREM2, NMRAL1, KIF2C, ITM2C, PLEKHF1, SETD1A, LAMA5, RAB20, MRPL55, PRKRIP1, CCDC106, MFSD2B, H4C15, TRAF2, GLYCTK, SULT1A4, SLC43A3, CXCL2, TMEM39B, PTMA, GPR173, GLI1, OAZ1, WDR83,
LHB, BBC3, E4F1, SREBF1, EIF5A, GNB1L, NINJ1, ABHD17A, CDC25A, MYH15, SHARPIN, ENKD1, DGKZ, OBSL1, EIF5AL1, ATAD3A, TNNI2, PPP1R16A, H2AX, AUNIP, CGB7, UNC93B1, RPLP1, PGAM5, ARFGAP1,
LMF2, KIF15, PRRT2, LIME1, PYROXD2, IGFBP6, CCDC150, SLC25A22, PSRC1, SNRNP25, SLC26A1, XYLB, ZDHHC11, ZYG11A, ZBTB45, CCDC85B, SMIM10L2A, TRAPPC6A, ZNF213, MYBBP1A, E2F2, NPRL3, LMTK1, FCHO1, HPCAL1,
KCNS1, MROH6, IGFLR1, MRPL41, CCDC124, RPL22L1, PIEZO1, ALKBH4, IFITM2, ATP2A1, RUMY3, LIN7B, PRG2, NOC4L, PDE2A, SLC75A1, XAB2, GSTM5, PCGF2, LEF1, P3H3, DDX25, RRP9, MRPS26, TRIP13,
GLIS2, GPC1, NPM3, TFPT, RPS17, CYC1, PRR5, TRMT1, MRPL4, FAM86B2, PCK2, PLXND1, IKBKE, PAXX, FANCA, GSTM1, KDR, P3H4, SHISA4, JADE2, ZGLP1, PDIA4, IL23A, H1-10, RILPL2,
ARMC6, FAM174C, RINL, CRYBB3, SERINC2, RFX1, WDR62, HASPIN, CCDC134, MCM5, RNF166, GGT2P, NDUFV1, QTRT1, APOBEC3B, PHPT1, SLC4A2, BBLN, INTS1, RABAC1, RPA3, DOHH, EPCAM, PACSIN3, PSD,
MTCL2, OSR1, NDUFA7, BAD, POMGNT2, CASKIN2, SRM, RAD54L, RIPOR1, PIERCE1, ASF1B, RPS28, NFIX, EMILIN3, CX3CL1, PLEKHB1, BCL3, HCAR1, DGCR6L, HHIP, FRS3, PDLIM2, ELOF1, RCOR2, SCRIB,
PSKH1, ST6GALNAC4, CDC42EP2, CLCN2, ACD, ICAM2, SLC39A5, ASPM, CKLF, TELO2, MIB2, AURKB, SMTN, POLD2, SUV39H1, TIGD5, ARVCF, PCED1A, TTK, KIAA1614, GMPPB, B9D2, SGSH, ATAD3B, BRICD5,
PDLIM7, PCOLCE, PCYT1B, SCARB1, CCHCR1, DHX37, GPER1, LSM2, CTRL, ARHGAP11A, VSTM2L, ACOXL, SART1, FMOD, DAGLA, H4C8, BCL2L12, KCNN4, TSSK1B, INAFM1, SPC25, CACNB1, ZNF511, NEIL3, RIN3,
H1-5, CGB1, PSMB9, NFIC, ARHGEF19, NFKBID, CARD19, PEX11G, EEF2KMT, FLYWCH1, SLC47A2, FN3K, CLUH, BTBD2, HHEX, LHFPL4, ATP5F1D, KCNIP3, GNB3, RNPEPL1, MRPL17, SLX9, ARPC1B, ACACB, SYNE4,
PRC1, WDR4, NAT14, CDK20, STKLD1, RCN3, RAPGEF3, NME4, LAMTOR4, RRP7A, NUCB1, PNKD, EHMT2, STX1A, RFNG, SYT8, HSF4, CMBL, TMED1, RPS5, GSDMD, COL18A1, ZBTB48, CYP2D7, RPS6KA1,
PUS1, EPOP, VPS51, SHROOM1, MRPL23, FES, SYT11, KIF5A, PSTPIP1, FBXL6, SLC4A9, DGKD, METTL1, P2RY6, SPATA21, DHRS13, RPLP2, OMD, IRF1, CYBA, TMEM200B, NDUFB7, H2AZ1, DISP3, GTSE1,
H4C6, LSM10, CHN1, LRRC61, SNX8, ROBO3, JMJD8, SLC2A6, CACFD1, PRMT1, IFITM3, ITGBL1, LTBP4, ESAM, SERP2, SDHAF1, TSPAN4, PPP1R14B, LMNB2, ZNHIT2, NACC1, KATNB1, COL9A2, CORO2B, ALDH1B1,
ROGDI, RPS9, AMIGO3, RAPSN, MAN2C1, SCYL1, ISYNA1, OST4, GPAA1, TMEM54, OBSCN, MTFP1, WDR83OS, TRAF4, DDX49, PLLP, MAP4K2, THAP3, FRMPD2, NEK2, LRRC20, ESPN, HFE, SSNA1, CROCC,
PGGHG, CDH5, IFRD2, ROMO1, DPP9, PYCR1, RRM2, SLC15A3, LMAN2, GRK6, SEMA4C, SH3GL1, MTG2, COTL1, BCL9L, LCK, UCN2, FKBP8, ENGASE, CGB2, PPDPF, AZIN2, TACC3, FAM167A, APOBEC3D,
ERLN, DLL1, IRF7, SGIP1, MCRS1, ZMYND19, MICB, HMGA1, CBX2, RBCK1, H3C2, MELTF, DEAF1, ESPL1, GCAT, H3C15, LSMEM2, HAPLN3, LRRC45, CORO1B, DYNC2I2, ANK1, RUMY2, CSF1, TMEM198,
SCAF1, LMTK3, ECSIT, AMPD2, CYP2S1, CDK5, H4C14, ERCC2, CARMIL2, E2F1, ZDHHC24, CTU2, ECE2, TOMM40, ORC1, GAL, H4C5, CDCA8, SULT1A3, XRCC3, CENPA, UCHL1, NSUN5P2, SPSB2, GFER,
CRACR2A, FLRT1, SNTA1, AIFM2, KCNH3, FNDC8, SLC19A3, IL12A, CHCHD5, TRO, RBM42, DNM1, POLR2F, PABPC1L, LRFN4, RPS15, POLR2E, FLNA, NT5DC2, SPATA20, RNF126, HIC1, SPACDR, ZNF488, GPS1,
PROCA1, HSF1, ARL6IP4, SERHL, CFI, MROH1, SIRPG, ICAM5, NGFR, GAS2L3, MTARC1, TMEM222, ZNF76, ATAD3C, APLN, HDHD5, CDKN3, PUSL1, ZNRD2, AURKAIP1, FAM3A, CYB5R5, RBM24, CALML3, ITGB4,
SLC25A1, TRAPPC5, BCAT2, MAP2K3, EID3, OIP5, WDR81, DRAP1, LAMTOR2, TMEM129, VARS2, SPINDOC, RPL39L, JDP2, SAPCD2, SLC9A5, KMT5C, AURKA, TRPM6, NDUFA11, NCDN, TYK2, LRP3, ARHGAP8, UGT1A3,
GCDH, FLNC, DLK2, TREX1, ANO7, BCAR1, MRPL11, SLC12A9, CD83, SYT12, REX1BD, NME3, GSTM4, EHMT1, RAB40C, RPUSD1, B4GALNT1, SFXN2, CCNF, EIF4EBP1, APC2, CD40, H2AC8, GP1BA, CLN6,
CDHR5, PRR11, ASPSCR1, NPPA, H4C13, DPM3, ZNF653, ATXN7L2, GPR63, PAK3, DKK2, CBX6, NDOR1, STAMBPL1, RRP12, TARBP2, CACTIN, H4C2, SNAPC4, MGAT5B, ALDOA, ZNF496, EFHD2, TEX13B, TMEM201,
IMPDH1, DCAF15, NELFB, TRIB3, UBE2S, CEP131, CENPM, GGT3P, FAM86B1, POLR2J3, KRT7, RPL18A, IQGAP3, PLBD2, STXBP5L, SNX22, ANKRD39, AANAT, GPR141, LRWD1, TRAIP, GHRL, VPS28, H4C9, ARHGDIA,
SBF1, CLCN7, MT1X, KIF14, DNLZ, CCM2, RUNDC3A, TREM2, PRADC1, ASIC3, CDKN2C, HMBS, ZWINT, SNAPC2, CCNB2, FIS1, HSPG2, CARD10, UNC13D, MAPK8IP1, CDCA7L, ANKRD13B, CCDC24, ENG, ALYREF,
GRIN2D, PIF1, DPF1, RRAS, ZNF385A, OPLAH, G0S2, MYO15B, KIF4A, CEP72, ANKLE1, TOP2A, NCLN, RASIP1, PCYT2, ZFPM1, KIF4B, RBM38, COX14, CGB5, SECTM1, IFFO1, GGT1, ADRM1, MRPL12,
POP7, RNASEH2A, INSYN2B, CBX8, TSLIG3C, NODAL, MYL6B, MIIP, RAB11B, G6PD, PLTP, IL27RA, RAB36, FAAH, ANXA6, TRAP1, SORBS3, CLIC6, DTX3, LLGL1, ETV4, APOBEC3F, E2F8, MAMDC4, BAIAP3,
COMMD4, IKBKG, SMYD5, POC1A, TRIM46, SLC7A2, AIMP2, UQCC3, ECHDC3, RAB26, E2F4, H3C13, SIPA1, RXFP4, KRABD3, SLFN11, ALDH4A1, CRIP2, PLXDC1, NTMT1, TONSL, METTL26, TMEM88, CHTF18, NUTM2B,
IFI35, CHRNB2, FBXL15, OSGIN1, KIF18B, H1-3, CCDC200, MAP3K11, CIT, NEURL2, PIP5K1C, ELOB, ZC3H3, SLC43A2, CSNK1G2, SPC24, CNIH2, PC, CDCA5, VNN1, PFAS, REXO1, FASTK, FLT3LG, KIF18A,
TRMT61A, HJURP, CHDH, H2AC21, LRRC56, GBGT1, POLRMT, CHRNA1, POLR3H, RASSF7, LCP1, QPCTL, UBXN11, DPP7, HDAC7, SSBP4, NCKAP5L, PLOD3, GPX1, MUTYH, EXOSC5, TIPE1, SIVA1, CLASRP, TIMM10,
LRRC71, SULT1A2, DND1, SPATA2L, COQ8B, ITGB2, NRGN, ARRB2, BMP4, ZBTB17, RAB17, MMP17, MRPS2, BUB1, AEBP1, HRAS, MRPL38, PKN1, C3, SLC39A13, UQCR10, HYOU1, ECI1, ZDHHC12, PPP1R12C,
IFI27L1, LARGE2, NDUFS8, THEM6, NUP210, ARTN, CCNO, ZDHHC11B, CXCL5, FAM89B, FGFR4, ZBTB12, UBALD1, SPDEF, CCDC74A, ARFRP1, DHFR2, CCDC78, CALHM2, SH3TC1, GPR146, GINS2, PLEC, ACP4, SYDE1,
MOB2, THY1, DERL3, CALR, ADAMTS7, LAT, DDIT4L, RNF26, HCFC1, XYLT2, NUTM2A, PRR22, KIF22, CAMTA2, NT5C, GLB1L2, NOXO1, COL16A1, MTFR2, MGRN1, NCAPH, ADGRE2, CDK1, BSG, ARHGAP33,
KCNQ1, SLC12A7, RTEL1, MIGA2, NDUFB10, NDC80, RAB1B, ZNF598, PALD1, KIF7, CD320, STMN3, CCL2, ABCA7, CBARP, PIN1, SLC9A3, SMCO4, TMEM132A, MYBL2, BUB1B, ADAM8, ATG2A, ACSS1, UCKL1,
DVL1P1, PARP10, RPS2, AGPAT2, CSF3, PYCARD, RAD23A, TFAP4, SLC17A9, LRG1, LCAT, BRMS1, PLEKHG4, MON1A, GAMT, SNAI3, CIAO3, GRK2, CSF2, CLIP3, ATP5ME, KRT18, IFI27, BIRC5, ASPHD1,
FASTKD4, CNNM1, JPH3, NLRC5, SLC43A1, SHANK3, PPP1R37, UGT8, MCM7, PNKP, CATSPERQ, IGSF10, ANAPC11, HROB, REC8, ICAM4, TKT, ARHGAP45, NUDT1, P2RX6, ICAM1, AMH, RHOT2, PTPRCAP, SV2A,
GNAT1, ZFPL1, SYTL1, TMEM160, TEAD4, OGFR, IRF2BP1, ABCB9, TAS1R3, PRSS21, OSBPL7, WDR24, H2BC5, SLC25A53, ITPRIPL1, KIFC3, TICRR, ABCB8, MCM2, EME1, TEDC2, RPL36, PRSS53, NPDC1, NUBP2,
PKN3, PRXL2B, CHST10, MPST, DPH2, GDPD5, SERPINF2, SARS2, GAS2L1, HSPBP1, SLFNL1, CHAF1A, IMP4, EGFL7, TMEM161A, FBRSL1, ZNF512B, TMEM97, PCSK9, SDF4, G6PC3, CKAP2L, PER1, PHF19, RIN1,
RPP25L, IRX1, H1-4, FEZ1, H4C11, TROAP, CHRNB1, B9D1, JAM3, NSUN5, TUFM, KLF15, PLCB2, FBXO6, SIGIRR, CD151, COXFA4L2, SLC16A3, COL8A1, RPS6KB2, SLC29A2, CCDC157, TAF1C, CENPO, TMEM255B,
CLDN2, RNF207, FSCN1, VWA1, UGT1A4, ZNF239, LTBP3, DISP2, PLAC1, B4GALT7, STAC, VGF, INF2, REEP2, SPNS2, POLR2J, SYMPK, MAP2K2, OPN1SW, ROBO4, FBXW9, WFDC2, FERMT3, WIPF3, PRKAR1B,
ARRDC1, WDR17, ARHGEF1, NACAD, EXOSC4, HMGB2, SLC39A4, DAP, SLC7A4, CORO1A, IFI27L2, H1-1, ZDHHC8, ANKRD13D, LAPTM5, RAB34, TGIF2, SEMA3B, NR2F1, SKA3, PUF60, SGTA, H2AC7, EMP3, INCENP,
FOXP4, APBB1
